Organism: Homo sapiens
Source: ChEA3 tissue library, pancreas
Content: genes co-expressed with the factor in samples of this tissue

Co-expressed genes (300):
RECQL4, ALPG, MTND4LP1, UGT1A9, UGT1A8, DMBT1, BMP4, CYBA, UGT1A7, RP11-927P21.7, NMUR2, CXCL5, PIEZO1, THEM6, SCRIB, DNAAF3, TBC1D3C, SRMS, AGFG2, RIPOR3, TONSL, INTS1, FANCA, SLC6A20, SLC2A6,
SLFN13, BTBD16, SLC52A3, SPNS3, KLHDC7A, SPATA3, ZFP64P1, GATA3, POLD1, SACK1H, SAPCD2, KIF18B, ARHGAP39, CLUH, ZNF865, ZDHHC8, TNK2, SLC52A2, KIF7, AGRN, PLAT, GIGYF1, RCCD1, TBC1D3D, RHPN1,
SLC16A5, GHDC, BOP1, SAMD1, MBOAT7, MED24, KLHL17, SLCO4A1, ATP13A1, NCLN, FNDC11, UGT1A1, RP11-552F3.12, HEXIM2, TMUB2, FBXL6, PTBP1P, AKAP8P1, TNFAIP2, FOXD4L1, EPHA2, CPNE7, UGT1A10, NDOR1, COASY,
LRRC14, GLB1L2, ANKRD13B, FOXD4L3, NAGLU, LAMA5, SCAF1, PPAN-P2RY11, SLC29A2, CICP16, SHH, ATRIP, GJD3, TNRC18, ABHD16B, GTPBP3, CHERP, UGT1A4, DUTP2, POLE, RP11-831F12.3, RP11-261C10.8, PRR7, TRIM28, GPAA1,
SLC4A2, TRIM31, AKAP1, BRAT1, TBC1D3I, ABCA12, PKD1P1, PKMYT1, FBF1, IL21, RP11-392E22.5, SNAPC4, WDR90, TEDC1, CTD-2302E22.5, ATAD3A, CLCN2, PELP1, LIPE, LCN2, FNDC10, SCAMP4, PRR22, POLG, TRAF4,
ANKRD9, RELL2, ZNF316, NAPRT, ALG12, LRFN4, TAF4, PIF1, MTA1, CEP170B, NOC4L, CBX4, CDAN1, ARHGAP27, MCIDAS, DHX34, NECAB3, BPIFB1, HSD17B2, NEURL4, TRAPPC14, OPLAH, ALDH16A1, SPNS1, SUB1P4,
LRRC45, RP11-434D2.10, TAF6, TP73, RPAP1, XYLT2, P3H4, FOXQ1, SPNS2, DNAAF5, RP11-511I11.2, RNF123, IQGAP3, MGAT4B, FBXL19, ZNF707, C15orf62, EVPL, SPIRE2, ZNF837, ANAPC2, PIDD1, PYCR3, LBHD1, ST14,
ABCA2, RP11-551L14.8, ZNF574, RP11-566K11.2, RPL5P13, MEPCE, PIEZO1P1, HLA-H, RP11-666O2.5, PCNX3, KIFC2, CDT1, TRABD, ZBTB45P1, ZNF787, DND1P1, VIPR1, ZNF579, POLRMT, HROB, RTN4R, SLCO3A1, IRS1, SLC25A39, SIX5,
TSC22D4, PANX2, SLC12A9, ZC3H18, SMPD4, LMF2, PPP1R16A, PRSS21, ERBB2, SRRT, DNAJB3P, TINAGL1, AC254560.1, DBF4B, CLN6, SLC2A4RG, CEP72, PLEKHH3, DDX51, SLC25A10, PLXNB2, TMEM171, CCNO, TAF1C, MYBBP1A,
INF2, MAP1S, WDR62, AARS2, ZC3H4, NADK, TMEM143, MBD3, TICRR, HSF1, AC004840.8, TIGD5, NCAPH2, HSPBP1, CTD-2318O12.1, ZNF598, AC087762.1, NLRX1, TBL3, RP11-496H1.1, ZNF628, RCE1, EPN1, TCOF1, MPZL2,
RP11-58O3.1, SLC1A5, SREBF1, NUP62, ATP1A3, SMC4, MRM1, LONP1, BRF1, GRIN2D, GRIN1, FBXO46, PAQR4, TMEM201, YDJC, LRP5, YJEFN3, RP11-557C9.3, ZNF696, OR10A2, ZDHHC11, GRWD1, ACTMAP, CDH24, NXPH4,
TTYH3, ACSF2, CHAF1A, NKPD1, TMEM161A, FOXD4L6, MPP3, RP11-456N14.6, ASB9P1, ALG1L6P, RNF31, SPATA20, C1orf159, RAVER1, STPG3, ARMC7, HOXB6, RNASE1, CCDC106, TRABD2A, PLPP2, UGT1A5, E2F1, SLC19A1, MCM7

Transcription factor: FOXD4 (forkhead box D4)
